GO term: tRNA N(6)-L-threonylcarbamoyladenine synthase activity
Species: Pseudomonas aeruginosa PAO1
Database: Gene Ontology annotations
Description: Catalysis of the reaction: L-threonylcarbamoyladenylate + adenine(37) in tRNA = AMP + N(6)-L-threonylcarbamoyladenine(37) in tRNA.
Identifier: GO:0061711
Synonyms: N(6)-L-threonylcarbamoyladenine synthase activity; t6A synthase activity
Parent terms: is a acyltransferase activity, transferring groups other than amino-acyl groups; is a catalytic activity, acting on a tRNA
Aspect: molecular function
Evidence codes: IEA electronic annotation

Genes annotated directly (1):
- gcp (tRNA N6-adenosine threonylcarbamoyltransferase): enables, IEA
